Organism: Homo sapiens
Source: DisGeNET, curated associations
Class: Disease or Syndrome

Associated genes (34):
- ADORA1 (adenosine A1 receptor): score 0.30; CTD; 1 papers
- ALOX5 (arachidonate 5-lipoxygenase): score 0.30; CTD; 1 papers
- ATF3 (activating transcription factor 3): score 0.30; CTD; 1 papers
- C3 (complement C3): score 0.30; CTD; 1 papers
- SERPINH1 (serpin family H member 1): score 0.30; CTD; 1 papers
- EDN1 (endothelin 1): score 0.30; CTD; 1 papers
- FOS (Fos proto-oncogene, AP-1 transcription factor subunit): score 0.30; CTD; 1 papers
- GABRA6 (gamma-aminobutyric acid type A receptor subunit alpha6): score 0.30; CTD; 1 papers
- CXCL2 (C-X-C motif chemokine ligand 2): score 0.30; CTD; 1 papers
- HSPD1 (heat shock protein family D (Hsp60) member 1): score 0.30; CTD; 1 papers
- ICAM1 (intercellular adhesion molecule 1): score 0.30; CTD; 1 papers
- IGF1 (insulin like growth factor 1): score 0.30; CTD; 1 papers
- IL1B (interleukin 1 beta): score 0.30; CTD; 1 papers
- IL6 (interleukin 6): score 0.30; CTD; 3 papers
- IL6ST (interleukin 6 cytokine family signal transducer): score 0.30; CTD; 1 papers
- CXCR2 (C-X-C motif chemokine receptor 2): score 0.30; CTD; 1 papers
- IL11 (interleukin 11): score 0.30; CTD; 1 papers
- JUNB (JunB proto-oncogene, AP-1 transcription factor subunit): score 0.30; CTD; 1 papers
- MMP9 (matrix metallopeptidase 9): score 0.30; CTD; 1 papers
- NGF (nerve growth factor): score 0.30; CTD; 1 papers
- PLAT (plasminogen activator, tissue type): score 0.30; CTD; 4 papers
- PLAU (plasminogen activator, urokinase): score 0.30; CTD; 3 papers
- PLD1 (phospholipase D1): score 0.30; CTD; 1 papers
- S100A5 (S100 calcium binding protein A5): score 0.30; CTD; 1 papers
- CCL2 (C-C motif chemokine ligand 2): score 0.30; CTD; 3 papers
- CCL7 (C-C motif chemokine ligand 7): score 0.30; CTD; 1 papers
- SOD2 (superoxide dismutase 2): score 0.30; CTD; 1 papers
- STAT3 (signal transducer and activator of transcription 3): score 0.30; CTD; 1 papers
- TNFAIP6 (TNF alpha induced protein 6): score 0.30; CTD; 1 papers
- XDH (xanthine dehydrogenase): score 0.30; CTD; 1 papers
- FGF21 (fibroblast growth factor 21): score 0.30; CTD; 1 papers
- IL22 (interleukin 22): score 0.30; CTD; 1 papers
- SMOX (spermine oxidase): score 0.30; CTD; 1 papers
- SPHK2 (sphingosine kinase 2): score 0.30; CTD; 1 papers

Disease: Right Middle Cerebral Artery Infarction
UMLS: C0751849
